Organism: Homo sapiens
Source: Human Phenotype Ontology gene annotations

Genes with this phenotype in their diseases (1):
- ZNF462 (zinc finger protein 462): Weiss-Kruszka syndrome (OMIM:618619, 1/24)

Phenotype: Horizontal crus of helix
An abnormal horizontal axis orientation of the crus of the helix. That is, the main axis of the crus of the helix is perpendicular to the medial longitudinal axis of the ear, instead of sloping inferoposteriorly.
Identifier: HP:0009897
Synonyms: Helix, crus, horizontal; Horizontal orientation of the crus of helix; Horizontal orientation of the ear crus
Parent terms: is a Abnormality of the crus of the helix
